Gene list: female gonad development
Species: Homo sapiens
Database: Harmonizome dataset GO Biological Process Annotations 2025
Description: The process whose specific outcome is the progression of the female gonad over time, from its formation to the mature structure. (Gene Ontology, GO_0008585)
Link: http://amigo.geneontology.org/amigo/term/GO:0008585
Set type: biological process
Association: gene-biological process associations from curated gene annotations
Measurement: association by literature curation

Genes (7):
CCDC182, CYP19A1, FSHR, NR2F2, NR5A1, NUP107, ZFP42
